# MYOD1 (myogenic differentiation 1) (part 6 of 9)

Organism: Homo sapiens
Source: GTRD 20.06
Method: at least one ChIP-seq meta-cluster of the factor in the promoter, -1000 to +100 bp from the transcription start site

Bound genes, continued:
IQCC, IQCE, IQCH, IQCH-AS1, IQCK, IQCN, IQGAP1, IQGAP2, IQGAP3, IQSEC1, IQSEC2, IQSEC3, IQSEC3P3, IQUB, IRAG1, IRAG1-AS1, IRAG2, IRAK1BP1, IRAK2, IRAK3, IRAK4, IREB2, IRF1, IRF2, IRF2-DT,
IRF2BP1, IRF2BP2, IRF2BPL, IRF3, IRF4, IRF5, IRF7, IRF8, IRF9, IRGQ, IRS1, IRS2, IRX1, IRX2, IRX3, IRX5, IRX6, ISCA1, ISCA2, ISCU, ISG15, ISG20, ISG20L2, ISL1, ISL1-DT,
ISL2, ISLR, ISLR2, ISLR2-AS1, ISM1, ISM2, ISOC1, ISOC2, IST1, ISY1, ISY1-RAB43, ISYNA1, ITCH, ITFG1, ITFG2, ITFG2-AS1, ITGA1, ITGA10, ITGA11, ITGA2, ITGA2B, ITGA3, ITGA4, ITGA5, ITGA6,
ITGA7, ITGA9, ITGA9-AS1, ITGAE, ITGAL, ITGAV, ITGB1, ITGB1-DT, ITGB1BP1, ITGB2, ITGB3BP, ITGB4, ITGB5, ITGB6, ITGB7, ITGB8, ITGB8-AS1, ITGBL1, ITIH3, ITIH4, ITIH6, ITK, ITM2B, ITM2BP1, ITM2C,
ITPA, ITPK1, ITPKA, ITPKB, ITPKC, ITPR1, ITPR1-DT, ITPR2, ITPR3, ITPRID2, ITPRIP, ITPRIPL1, ITPRIPL2, ITSN1, ITSN2, IVD, IVNS1ABP, IWS1, IZUMO1, IZUMO1R, IZUMO3, IZUMO4, JADE1, JADE2, JAG1,
JAG2, JAGN1, JAK1, JAK2, JAKMIP1, JAKMIP1-DT, JAKMIP2, JAKMIP2-AS1, JAKMIP3, JAM3, JARID2, JARID2-AS1, JAZF1, JCAD, JDP2, JKAMP, JMJD1C, JMJD1C-AS1, JMJD4, JMJD6, JMJD7, JMJD7-PLA2G4B, JMJD8, JMY, JOSD1,
JOSD2, JPH1, JPH2, JPH3, JPH4, JPT1, JPT2, JPX, JRK, JRKL, JSRP1, JTB, JTB-DT, JTBP1, JUN, JUNB, JUND, JUP, KALRN, KANK1, KANK2, KANK3, KANK4, KANSL1, KANSL1-AS1,
KANSL1L, KANSL2, KANSL3, KANTR, KARS1, KASH5, KAT14, KAT2B, KAT5, KAT6A, KAT6B, KAT7, KAT8, KATNA1, KATNAL1, KATNAL2, KATNB1, KATNBL1, KATNBL1P1, KATNIP, KAZALD1, KAZALD1-DT, KAZN, KBTBD11, KBTBD11-AS1,
KBTBD11-OT1, KBTBD12, KBTBD2, KBTBD3, KBTBD4, KBTBD6, KBTBD6-DT, KBTBD7, KBTBD8, KC877392.1, KCMF1, KCNA1, KCNA2, KCNA3, KCNA6-AS1, KCNAB1, KCNAB2, KCNAB3, KCNB1, KCNC1, KCNC2, KCNC3, KCNC4, KCNC4-DT, KCND1,
KCND2, KCND3, KCNE3, KCNE4, KCNE5, KCNF1, KCNG1, KCNG3, KCNG4, KCNH1, KCNH2, KCNH3, KCNH5, KCNH6, KCNH7-AS1, KCNH8, KCNIP1, KCNIP1-AS1, KCNIP1-OT1, KCNIP2, KCNIP2-AS1, KCNIP3, KCNIP4, KCNJ1, KCNJ10,
KCNJ11, KCNJ12, KCNJ15, KCNJ16, KCNJ2, KCNJ2-AS1, KCNJ3, KCNJ4, KCNJ5, KCNJ5-AS1, KCNJ6, KCNJ9, KCNK12, KCNK13, KCNK16, KCNK2, KCNK3, KCNK4, KCNK4-CATSPERZ, KCNK5, KCNK6, KCNK7, KCNK9, KCNMA1, KCNMA1-AS2,
KCNMB4, KCNN2, KCNN3, KCNN4, KCNQ1, KCNQ1OT1, KCNQ2, KCNQ4, KCNQ5, KCNS1, KCNS2, KCNS3, KCNT1, KCP, KCTD1, KCTD10, KCTD11, KCTD12, KCTD13, KCTD14, KCTD15, KCTD16, KCTD17, KCTD18, KCTD19,
KCTD2, KCTD20, KCTD21, KCTD21-AS1, KCTD3, KCTD4, KCTD5, KCTD6, KCTD7, KCTD8, KCTD9, KDELR1, KDELR2, KDELR3, KDF1, KDM1A, KDM1B, KDM2A, KDM2B, KDM3A, KDM3B, KDM4A, KDM4B, KDM4C, KDM4D,
KDM5A, KDM5B, KDM5C, KDM6A, KDM6B, KDM7A, KDM7A-DT, KDM8, KDR, KDSR, KDSR-DT, KEAP1, KGD4, KHDC1, KHDC1-AS1, KHDC4, KHDRBS1, KHDRBS2, KHDRBS3, KHK, KHNYN, KHSRP, KIAA0040, KIAA0232, KIAA0319,
KIAA0319L, KIAA0408, KIAA0513, KIAA0586, KIAA0753, KIAA0825, KIAA0930, KIAA1143, KIAA1191, KIAA1191P2, KIAA1217, KIAA1328, KIAA1549, KIAA1586, KIAA1614, KIAA1671, KIAA1671-AS1, KIAA1755, KIAA1958, KIAA2012, KIAA2012-AS1, KIAA2013P1, KICS2, KIDINS220, KIF11,
KIF12, KIF13A, KIF13B, KIF14, KIF15, KIF16B, KIF17, KIF18A, KIF18B, KIF19, KIF1A, KIF1B, KIF1C, KIF20A, KIF20B, KIF21A, KIF21B, KIF22, KIF23, KIF23-AS1, KIF24, KIF25, KIF26A, KIF26B, KIF27,
KIF2A, KIF2C, KIF3A, KIF3B, KIF3C, KIF4A, KIF5A, KIF5B, KIF5C, KIF6, KIF7, KIF9, KIFAP3, KIFBP, KIFC1, KIFC2, KIFC3, KIN, KIR3DL3, KIR3DX1, KIRREL1, KIRREL2, KIRREL3, KIRREL3-AS3, KITLG,
KIZ, KL, KLB, KLC1, KLC2, KLC3, KLC4, KLF10, KLF11, KLF13, KLF14, KLF15, KLF16, KLF2, KLF2-DT, KLF3, KLF4, KLF4P1, KLF5, KLF6, KLF7, KLHDC1, KLHDC10, KLHDC2, KLHDC3,
KLHDC4, KLHDC8A, KLHDC8B, KLHDC9, KLHL10, KLHL11, KLHL12, KLHL13, KLHL17, KLHL18, KLHL2, KLHL20, KLHL21, KLHL22, KLHL24, KLHL25P1, KLHL26, KLHL27, KLHL28, KLHL29, KLHL3, KLHL30, KLHL32, KLHL35, KLHL38,
KLHL4, KLHL40, KLHL41, KLHL42, KLHL5, KLHL6, KLHL7, KLHL8, KLHL9, KLK1, KLK10, KLK11, KLK2, KLK3, KLLN, KLRC2, KLRC3, KLRG1, KLRK1, KMT2A, KMT2B, KMT2C, KMT2D, KMT2E, KMT5A,
KMT5B, KMT5C, KNCN, KNDC1, KNL1, KNOP1, KNSTRN, KNTC1, KPNA1, KPNA2, KPNA3, KPNA4, KPNA5, KPNA6, KPNA7, KPNB1, KPNB1-DT, KPTN, KRABD1, KRABD2, KRABD3, KRABD5, KRAS, KRCC1, KREMEN1,
KREMEN2, KRI1, KRIT1, KRR1, KRT10, KRT10-AS1, KRT14, KRT15, KRT16, KRT16P1, KRT16P3, KRT17, KRT18, KRT18P45, KRT18P57, KRT19, KRT19P2, KRT2, KRT20, KRT31, KRT33B, KRT35, KRT42P, KRT7, KRT7-AS,
KRT72, KRT73-AS1, KRT78, KRT8, KRT80, KRT81, KRT86, KRT89P, KRT8P12, KRT8P32, KRT8P36, KRT8P41, KRT8P43, KRTAP12-1, KRTAP12-3, KRTAP12-5P, KRTAP2-2, KRTAP2-3, KRTAP2-4, KRTAP3-4P, KRTAP5-14P, KRTAP5-5, KRTAP5-AS1, KRTAP9-1, KRTAP9-10P,
KRTAP9-3, KRTAP9-4, KRTAP9-6, KRTAP9-8, KRTAP9-9, KRTCAP2, KRTCAP3, KRTDAP, KSR1, KSR2, KTI12, KTN1, KTN1-AS1, KXD1, KY, KYAT1, KYAT3, L1CAM, L1CAM-AS1, L29074.1, L2HGDH, L34079.2, L34079.3, L3HYPDH, L3MBTL1,
L3MBTL2, L3MBTL3, L3MBTL4, LACC1, LACTB, LACTB2, LACTB2-AS1, LACTBL1, LAD1, LAMA2, LAMA3, LAMA4, LAMA5, LAMB1, LAMB2, LAMB3, LAMC1, LAMC1-AS1, LAMC2, LAMC3, LAMP1, LAMP2, LAMP3, LAMP5-AS1, LAMTOR1,
LAMTOR2, LAMTOR3, LAMTOR4, LAMTOR5, LAMTOR5-AS1, LANCL1, LANCL2, LAP3, LAPTM4A, LAPTM4B, LAPTM5, LARGE1, LARGE2, LARP1, LARP1B, LARP4, LARP4B, LARP6, LARP7, LARP7P1, LARS1, LARS2, LAS1L, LASP1, LAT,
LAT2, LATS1, LATS2, LAX1, LAYN, LBH, LBHD1, LBHD2, LBR, LBX1, LBX1-AS1, LBX2, LCA5, LCA5L, LCAT, LCDR, LCE3D, LCE4A, LCEP2, LCIIAR, LCLAT1, LCMT1, LCMT1-AS1, LCMT1-AS2, LCMT2,
LCN10, LCN15, LCN2, LCN8, LCOR, LCORL, LCP1, LCP2, LCTL, LDAF1, LDAH, LDB1, LDB2, LDB3, LDC1P, LDHA, LDHAL6A, LDHAL6B, LDHB, LDHC, LDHD, LDLR, LDLRAD1, LDLRAD3, LDLRAD4,
LDLRAP1, LDOC1, LEF1, LEF1-AS1, LEFTY1, LEFTY2, LEKR1, LEMD1, LEMD2, LEMD3, LENG1, LENG8, LENG8-AS1, LENG9, LEO1, LEPR, LEPROT, LEPROTL1, LERFS, LETM1, LETM2, LETMD1, LETR1, LFNG, LGALS1,
LGALS3, LGALS3BP, LGALS8, LGALS8-AS1, LGALS9, LGALSL, LGI1, LGI3, LGI4, LGMN, LGR4, LGR4-AS1, LGR5, LGR6, LHB, LHCGR, LHFPL1, LHFPL2, LHFPL3, LHFPL4, LHFPL5, LHFPL6, LHPP, LHX1, LHX1-DT,
LHX2, LHX3, LHX4, LHX6, LHX8, LIAS, LIAT1, LIF, LIF-AS1, LIF-AS2, LIFR, LIFR-AS1, LIG1, LIG3, LIG4, LILRB4, LIMA1, LIMCH1, LIMD1, LIMD2, LIMK1, LIMK2, LIMS1, LIMS1-AS1, LIMS2,
LIN28B, LIN28B-AS1, LIN37, LIN52, LIN54, LIN7B, LIN7C, LIN9, LINC-PINT, LINC00051, LINC00052, LINC00160, LINC00163, LINC00173, LINC00174, LINC00221, LINC00229, LINC00240, LINC00261, LINC00269, LINC00304, LINC00310, LINC00316, LINC00327, LINC00339,
LINC00347, LINC00354, LINC00391, LINC00415, LINC00466, LINC00467, LINC00471, LINC00472, LINC00473, LINC00474, LINC00484, LINC00486, LINC00487, LINC00499, LINC00500, LINC00501, LINC00506, LINC00513, LINC00515, LINC00523, LINC00536, LINC00539, LINC00540, LINC00570, LINC00574,
LINC00601, LINC00602, LINC00605, LINC00607, LINC00609, LINC00619, LINC00620, LINC00624, LINC00626, LINC00629, LINC00639, LINC00652, LINC00654, LINC00656, LINC00662, LINC00664, LINC00665, LINC00667, LINC00668, LINC00670, LINC00680, LINC00682, LINC00685, LINC00689, LINC00690,
LINC00706, LINC00839, LINC00847, LINC00851, LINC00853, LINC00856, LINC00857, LINC00858, LINC00861, LINC00862, LINC00863, LINC00867, LINC00869, LINC00870, LINC00877, LINC00881, LINC00886, LINC00898, LINC00908, LINC00910, LINC00917, LINC00921, LINC00926, LINC00933, LINC00937,
LINC00940, LINC00941, LINC00943, LINC00945, LINC00951, LINC00957, LINC00960, LINC00964, LINC00967, LINC00970, LINC00973, LINC01007, LINC01010, LINC01011, LINC01013, LINC01020, LINC01038, LINC01044, LINC01048, LINC01066, LINC01082, LINC01089, LINC01090, LINC01091, LINC01093,
LINC01104, LINC01109, LINC01115, LINC01116, LINC01117, LINC01121, LINC01126, LINC01128, LINC01134, LINC01140, LINC01143, LINC01144, LINC01145, LINC01159, LINC01176, LINC01191, LINC01192, LINC01204, LINC01210, LINC01216, LINC01228, LINC01235, LINC01247, LINC01250, LINC01252,
LINC01255, LINC01257, LINC01260, LINC01270, LINC01271, LINC01273, LINC01275, LINC01278, LINC01280, LINC01281, LINC01285, LINC01303, LINC01315, LINC01322, LINC01339, LINC01348, LINC01353, LINC01354, LINC01356, LINC01359, LINC01363, LINC01372, LINC01399, LINC01409, LINC01410,
LINC01426, LINC01431, LINC01445, LINC01448, LINC01451, LINC01460, LINC01465, LINC01482, LINC01483, LINC01484, LINC01485, LINC01490, LINC01495, LINC01497, LINC01502, LINC01503, LINC01504, LINC01506, LINC01508, LINC01511, LINC01513, LINC01518, LINC01524, LINC01531, LINC01535,
LINC01537, LINC01547, LINC01550, LINC01551, LINC01558, LINC01562, LINC01563, LINC01565, LINC01567, LINC01569, LINC01572, LINC01585, LINC01586, LINC01587, LINC01600, LINC01605, LINC01606, LINC01607, LINC01609, LINC01613, LINC01614, LINC01619, LINC01623, LINC01625, LINC01629,
LINC01630, LINC01634, LINC01635, LINC01637, LINC01638, LINC01639, LINC01656, LINC01657, LINC01664, LINC01679, LINC01686, LINC01690, LINC01703, LINC01704, LINC01711, LINC01730, LINC01732, LINC01739, LINC01750, LINC01755, LINC01762, LINC01767, LINC01770, LINC01775, LINC01778,
LINC01779, LINC01780, LINC01782, LINC01783, LINC01794, LINC01797, LINC01816, LINC01829, LINC01833, LINC01844, LINC01849, LINC01852, LINC01864, LINC01870, LINC01885, LINC01886, LINC01888, LINC01890, LINC01892, LINC01895, LINC01902, LINC01909, LINC01913, LINC01914, LINC01915,
LINC01923, LINC01929, LINC01931, LINC01933, LINC01944, LINC01950, LINC01954, LINC01960, LINC01962, LINC01970, LINC01978, LINC01987, LINC01990, LINC01993, LINC02014, LINC02017, LINC02018, LINC02028, LINC02029, LINC02043, LINC02055, LINC02069, LINC02070, LINC02078, LINC02090,
LINC02093, LINC02098, LINC02104, LINC02112, LINC02126, LINC02139, LINC02140, LINC02166, LINC02168, LINC02171, LINC02172, LINC02175, LINC02191, LINC02193, LINC02194, LINC02199, LINC02202, LINC02205, LINC02210, LINC02210-CRHR1, LINC02212, LINC02219, LINC02226, LINC02236, LINC02240,
LINC02245, LINC02261, LINC02272, LINC02280, LINC02282, LINC02284, LINC02285, LINC02288, LINC02303, LINC02321, LINC02323, LINC02328, LINC02331, LINC02345, LINC02346, LINC02348, LINC02352, LINC02356, LINC02358, LINC02363, LINC02366, LINC02367, LINC02371, LINC02372, LINC02377,
LINC02381, LINC02386, LINC02389, LINC02391, LINC02392, LINC02393, LINC02396, LINC02403, LINC02404, LINC02408, LINC02420, LINC02421, LINC02425, LINC02432, LINC02443, LINC02453, LINC02454, LINC02458, LINC02471, LINC02473, LINC02482, LINC02532, LINC02541, LINC02547, LINC02548,
LINC02572, LINC02579, LINC02583, LINC02590, LINC02593, LINC02596, LINC02608, LINC02609, LINC02610, LINC02613, LINC02614, LINC02615, LINC02639, LINC02642, LINC02682, LINC02685, LINC02688, LINC02691, LINC02693, LINC02706, LINC02709, LINC02716, LINC02721, LINC02722, LINC02723,
LINC02724, LINC02728, LINC02729, LINC02730, LINC02731, LINC02733, LINC02734, LINC02739, LINC02743, LINC02756, LINC02762, LINC02764, LINC02774, LINC02777, LINC02800, LINC02817, LINC02828, LINC02831, LINC02843, LINC02846, LINC02850, LINC02855, LINC02860, LINC02863, LINC02868,
LINC02869, LINC02870, LINC02872, LINC02880, LINC02893, LINC02898, LINC02901, LINC02909, LINC02912, LINC02920, LINC02930, LINC02932, LINC02941, LINC02944, LINC02950, LINC02958, LINC02965, LINC02971, LINC02980, LINC02981, LINC02983, LINC02985, LINC02987, LINC03002, LINC03007,
LINC03009, LINC03011, LINC03013, LINC03014, LINC03015, LINC03016, LINC03017, LINC03021, LINC03033, LINC03034, LINC03042, LINC03048, LINC03050, LINC03051, LINC03052, LINC03057, LINC03062, LINC03065, LINC03099, LINC03100, LINC03103, LINC03125, LINC03126, LINC03133, LINC03135,
LINC03140, LINC03143, LINC03146, LINC03227, LINC03235, LINGO1, LINGO1-AS1, LINGO1-AS2, LINGO1-AS3, LINS1, LIPA, LIPC-AS1, LIPE, LIPF, LIPG, LIPH, LIPT1, LIPT2, LIPT2-AS1, LITAF, LITATS1, LIX1, LIX1L, LIX1L-AS1, LKAAEAR1,
LL0XNC01-250H12.3, LLGL1, LLGL2, LLPH, LLPH-DT, LMAN1, LMAN1L, LMAN2, LMBR1, LMBR1L, LMBRD1, LMBRD2, LMCD1, LMF1, LMF1-AS1, LMF2, LMLN, LMNA, LMNB1, LMNB1-DT, LMNB2, LMNTD2, LMO1, LMO2, LMO3,
LMO4, LMO7, LMO7-AS1, LMOD1, LMOD3, LMTK1, LMTK2, LMTK3, LMX1B, LMX1B-DT, LNC-LBCS, LNCATV, LNCMB1, LNCOC1, LNCTAM34A, LNP1, LNPEP, LNPK, LNX1, LNX1-AS1, LNX1-AS2, LNX2, LOC100128079, LOC100128093, LOC100128362,
LOC100128770, LOC100128993, LOC100129344, LOC100130121, LOC100130268, LOC100130548, LOC100130587, LOC100130612, LOC100130731, LOC100131041, LOC100131496, LOC100132078, LOC100132669, LOC100133127, LOC100133137, LOC100271832, LOC100287014, LOC100287243, LOC100287290, LOC100287498, LOC100287808, LOC100288416, LOC100288590, LOC100288637, LOC100289230,
LOC100418723, LOC100419046, LOC100419318, LOC100419512, LOC100419515, LOC100419654, LOC100419679, LOC100419700, LOC100419774, LOC100419851, LOC100419928, LOC100420214, LOC100420647, LOC100420746, LOC100420775, LOC100420944, LOC100421116, LOC100421122, LOC100421173, LOC100421257, LOC100421273, LOC100421336, LOC100421364, LOC100421386, LOC100421468,
LOC100421646, LOC100421751, LOC100422325, LOC100422398, LOC100422399, LOC100422418, LOC100422528, LOC100422622, LOC100422639, LOC100505774, LOC100505942, LOC100506235, LOC100506271, LOC100506405, LOC100506474, LOC100506869, LOC100507053, LOC100507250, LOC100507336, LOC100507562, LOC100533631, LOC100652758, LOC100887072, LOC100996437, LOC100996660,
LOC100996696, LOC101060000, LOC101926907, LOC101927018, LOC101927131, LOC101927164, LOC101927259, LOC101927269, LOC101927344, LOC101927377, LOC101927468, LOC101927495, LOC101927511, LOC101927513, LOC101927557, LOC101927572, LOC101927588, LOC101927608, LOC101927609, LOC101927657, LOC101927661, LOC101927687, LOC101927702, LOC101927708, LOC101927793,
LOC101927845, LOC101927847, LOC101927896, LOC101927993, LOC101928053, LOC101928093, LOC101928188, LOC101928450, LOC101928516, LOC101928525, LOC101928596, LOC101928796, LOC101928844, LOC101928855, LOC101928893, LOC101928952, LOC101928965, LOC101928994, LOC101929227, LOC101929268, LOC101929269, LOC101929270, LOC101929408, LOC101929470, LOC101929488,
LOC101929494, LOC101929536, LOC101929538, LOC101929566, LOC101929609, LOC101929657, LOC102606466, LOC102723324, LOC102723566, LOC102723701, LOC102723834, LOC102723896, LOC102724087, LOC102724323, LOC102724434, LOC102724551, LOC102724624, LOC102724849, LOC102724877, LOC102724929, LOC105274304, LOC105369147, LOC105369167, LOC105369187, LOC105369329,
LOC105369558, LOC105369728, LOC105369885, LOC105369908, LOC105370024, LOC105370047, LOC105370061, LOC105370103, LOC105370169, LOC105370409, LOC105370532, LOC105370670, LOC105370777, LOC105370781, LOC105370791, LOC105370792, LOC105370802, LOC105370921, LOC105370947, LOC105370993, LOC105370997, LOC105371022, LOC105371062, LOC105371083, LOC105371240,
LOC105371335, LOC105371430, LOC105371574, LOC105371899, LOC105371956, LOC105372058, LOC105372061, LOC105372165, LOC105372209, LOC105372253, LOC105372295, LOC105372430, LOC105372435, LOC105372441, LOC105372480, LOC105372524, LOC105372558, LOC105372705, LOC105372710, LOC105372725, LOC105372988, LOC105373418, LOC105373440, LOC105373888, LOC105373953,
LOC105373974, LOC105374041, LOC105374308, LOC105374796, LOC105374971, LOC105375050, LOC105375115, LOC105375168, LOC105375635, LOC105375743, LOC105375753, LOC105375759, LOC105375826, LOC105375875, LOC105376060, LOC105376219, LOC105376588, LOC105376805, LOC105376892, LOC105377043, LOC105377134, LOC105377155, LOC105377858, LOC105378066, LOC105378333,
LOC105378482, LOC105378933, LOC105379051, LOC105379109, LOC105379178, LOC105379224, LOC105379230, LOC105379301, LOC105379327, LOC105379342, LOC107984195, LOC107984643, LOC107984761, LOC107984851, LOC107984948, LOC107985020, LOC107985101, LOC107985433, LOC107985532, LOC107985876, LOC107986277, LOC107986448, LOC107986453, LOC107986494, LOC107986822,
LOC107986837, LOC107986951, LOC107987142, LOC107987282, LOC112268136, LOC112268198, LOC112268270, LOC112268431, LOC115308161, LOC122526780, LOC124900193, LOC124900198, LOC124900202, LOC124900217, LOC124900256, LOC124900264, LOC124900265, LOC124900269, LOC124900275, LOC124900285, LOC124900293, LOC124900295, LOC124900312, LOC124900316, LOC124900323,
LOC124900333, LOC124900339, LOC124900382, LOC124900383, LOC124900414, LOC124900430, LOC124900437, LOC124900438, LOC124900452, LOC124900476, LOC124900536, LOC124900542, LOC124900559, LOC124900561, LOC124900562, LOC124900637, LOC124901221, LOC124901355, LOC124901405, LOC124901582, LOC124901612, LOC124901619, LOC124901856, LOC124901861, LOC124901990,
LOC124902013, LOC124902076, LOC124902108, LOC124902280, LOC124902453, LOC124902477, LOC124902567, LOC124902571, LOC124902623, LOC124902629, LOC124902769, LOC124902847, LOC124902860, LOC124902923, LOC124902964, LOC124903031, LOC124903255, LOC124903398, LOC124903418, LOC124903523, LOC124903567, LOC124903587, LOC124903590, LOC124903615, LOC124903619,
LOC124903629, LOC124903667, LOC124903670, LOC124903770, LOC124903852, LOC124903931, LOC124903956, LOC124904048, LOC124904072, LOC124904137, LOC124904152, LOC124904154, LOC124904411, LOC124904478, LOC124904522, LOC124904535, LOC124904542, LOC124904544, LOC124904546, LOC124904553, LOC124904582, LOC124904585, LOC124904613, LOC124904642, LOC124904686,
LOC124904695, LOC124904710, LOC124904769, LOC124904795, LOC124904812, LOC124904890, LOC124904917, LOC124904963, LOC124904965, LOC124904984, LOC124905013, LOC124905040, LOC124905068, LOC124905092, LOC124905119, LOC124905134, LOC124905176, LOC124905258, LOC124905349, LOC124905716, LOC124906147, LOC124906196, LOC124906209, LOC124906346, LOC124906377,
LOC124906380, LOC124906712, LOC124906892, LOC124907725, LOC124907880, LOC124907890, LOC124907913, LOC124908058, LOC124908064, LOC124909376, LOC124909425, LOC124909496, LOC127814295, LOC153910, LOC158434, LOC283683, LOC284788, LOC284798, LOC317727, LOC375196, LOC388282, LOC389199, LOC389602, LOC390251, LOC392180,
LOC400622, LOC400627, LOC400748, LOC401703, LOC441179, LOC613206, LOC645482, LOC645967, LOC646012, LOC646548, LOC646828, LOC729654, LOC729732, LOC730098, LOC730338, LOC730668, LOC780529, LOC93429, LOH12CR2, LONP1, LONP2, LONRF1, LONRF3, LOX, LOXHD1,
LOXL1, LOXL1-AS1, LOXL2, LOXL2-AS1, LOXL3, LOXL4, LPAL2, LPAR1, LPAR3, LPAR4, LPAR5, LPAR6, LPCAT1, LPCAT3, LPCAT4, LPIN1, LPIN2, LPIN3, LPL, LPP, LPP-AS2, LPXN, LRAT, LRATD1, LRATD2,
LRBA, LRCH1, LRCH3, LRCH4, LRCOL1, LRFN2, LRFN3, LRFN4, LRFN5, LRGUK, LRIF1, LRIG1, LRIG2, LRIG2-DT, LRIG3, LRIG3-DT, LRMDA, LRP1, LRP1-AS, LRP10, LRP11, LRP12, LRP1B, LRP2BP, LRP3,
LRP4, LRP4-AS1, LRP5, LRP6, LRP8, LRPAP1, LRPPRC, LRR1, LRRC1, LRRC14, LRRC14B, LRRC15, LRRC17, LRRC2, LRRC20, LRRC23, LRRC24, LRRC27, LRRC28, LRRC30, LRRC32, LRRC34, LRRC36, LRRC37A11P, LRRC37A17P,
LRRC37A3, LRRC37A5P, LRRC37A6P, LRRC37A7P, LRRC37B, LRRC38, LRRC3B, LRRC4, LRRC40, LRRC41, LRRC42, LRRC43, LRRC45, LRRC46, LRRC47, LRRC49, LRRC4C, LRRC51, LRRC52-AS1, LRRC56, LRRC57, LRRC58, LRRC59, LRRC63, LRRC69,
LRRC7, LRRC7-AS1, LRRC71, LRRC73, LRRC74A, LRRC74B, LRRC75A, LRRC75B, LRRC77P, LRRC78P, LRRC8A, LRRC8B, LRRC8C, LRRC8C-DT, LRRC8D, LRRC8E, LRRC9, LRRCC1, LRRD1, LRRFIP1, LRRFIP2, LRRIQ1, LRRIQ3, LRRK1, LRRK2,
LRRN1, LRRN3, LRRN4, LRRN4CL, LRRTM1, LRRTM2, LRRTM3, LRRTM4-AS1, LRSAM1, LRTM1, LRTM2, LRWD1, LSAMP, LSG1, LSM1, LSM10, LSM11, LSM12, LSM14A, LSM14B, LSM2, LSM3, LSM4, LSM5, LSM6,
LSM7, LSM8, LSMEM1, LSP1, LSP1P4, LSR, LSS, LTA, LTA4H, LTAP1, LTB4R, LTB4R2, LTBP1, LTBP2, LTBP3, LTBP4, LTBR, LTF, LTK, LTN1, LTO1, LTV1, LUARIS, LUC7L, LUC7L2,
LUC7L3, LUCAT1, LURAP1, LURAP1L, LURAP1L-AS1, LUZP1, LUZP2, LXN, LY6E, LY6G5C, LY6K, LY6S-AS1, LY96, LYAR, LYN, LYNX1, LYPD1, LYPD3, LYPD4, LYPD5, LYPD6, LYPD6B, LYPLA1, LYPLA2, LYPLAL1,
LYPLAL1-DT, LYRM1, LYRM2, LYRM4, LYRM4-AS1, LYRM7, LYRM9, LYSET, LYSMD1, LYSMD2, LYSMD3, LYSMD4, LYST, LYVE1, LZIC, LZTFL1, LZTR1, LZTS1, LZTS2, LZTS3, M1AP, M6PR, MAB21L3, MAB21L4, MACF1,
MACIR, MACO1, MACROD1, MACROD2, MACROD2-IT1, MACROH2A1, MACROH2A2, MAD1L1, MAD2L1, MAD2L1BP, MAD2L2, MADCAM1, MADD, MADD-AS1, MAEA, MAEL, MAF, MAF1, MAFA, MAFA-AS1, MAFB, MAFF, MAFG, MAFK, MAFTRR,
MAGEA12, MAGED1, MAGED2, MAGEE1, MAGEF1, MAGEH1, MAGEL2, MAGI1, MAGI2, MAGI2-AS3, MAGI3, MAGIX, MAGOH, MAGOH-DT, MAGOHB, MAGT1, MAHAC, MAIP1, MAK, MAK16, MAL, MALAT1, MALL, MALRD1, MALSU1,
MALT1, MAMDC2, MAMDC2-AS1, MAMDC4, MAML1, MAML2, MAML3, MAMSTR, MAN1A1, MAN1A2, MAN1B1, MAN1B1-DT, MAN1C1, MAN2A1, MAN2A2, MAN2B1, MAN2B2, MAN2C1, MANBA, MANBAL, MANEA, MANEA-DT, MANEAL, MANEALP1, MANF,
MANSC1, MAOA, MAOB, MAP1A, MAP1B, MAP1LC3A, MAP1LC3B, MAP1LC3B2, MAP1LC3C, MAP1S, MAP2, MAP2K1, MAP2K2, MAP2K3, MAP2K4, MAP2K4P1, MAP2K5, MAP2K5-DT, MAP2K6, MAP2K7, MAP3K1, MAP3K10, MAP3K11, MAP3K12, MAP3K13,
MAP3K14, MAP3K15, MAP3K2, MAP3K2-DT, MAP3K20, MAP3K21, MAP3K3, MAP3K4, MAP3K5, MAP3K6, MAP3K7, MAP3K7CL, MAP3K8, MAP3K9, MAP3K9-DT, MAP4, MAP4K1, MAP4K1-AS1, MAP4K2, MAP4K3, MAP4K3-DT, MAP4K4, MAP4K5, MAP6, MAP6D1,
MAP7-AS1, MAP7D1, MAP7D2, MAP7D3, MAP9, MAPDA, MAPK1, MAPK10, MAPK11, MAPK12, MAPK13, MAPK14, MAPK15, MAPK1IP1L, MAPK3, MAPK4, MAPK6, MAPK6-DT, MAPK7, MAPK8, MAPK8IP1, MAPK8IP2, MAPK8IP3, MAPK9, MAPK9-DT,
MAPKAP1, MAPKAPK2, MAPKAPK3, MAPKAPK5, MAPKAPK5-AS1, MAPKBP1, MAPRE1, MAPRE2, MAPRE3, MAPT, MARCHF1, MARCHF10, MARCHF10-DT, MARCHF2, MARCHF3, MARCHF4, MARCHF5, MARCHF6, MARCHF6-DT, MARCHF7, MARCHF8, MARCHF9, MARCKS, MARCKSL1, MARF1,
MARK1, MARK2, MARK3, MARK3P1, MARK4, MARS1, MARS2, MARVELD1, MARVELD2, MARVELD3, MAST1, MAST2, MAST3, MAST4, MASTL, MAT1A, MAT2A, MAT2B, MATCAP1, MATCAP2, MATK, MATN1, MATN1-AS1, MATN2, MATN3,
MATR3, MAU2, MAVS, MAX, MAZ, MB, MB21D2, MBD1, MBD2, MBD3, MBD3L1, MBD4, MBD5, MBD6, MBIP, MBL1P, MBL3P, MBLAC1, MBLAC2, MBNL1, MBNL1-AS1, MBNL2, MBNL3, MBOAT1, MBOAT2,
MBOAT7, MBP, MBTD1, MBTPS1, MBTPS2, MC2R, MC3R, MC4R, MC5R, MCAM, MCAT, MCC, MCCC1, MCCC2, MCEE, MCEMP1, MCF2, MCF2L, MCF2L2, MCF2L2P1, MCFD2, MCHR1, MCIDAS, MCL1, MCM10,
MCM2, MCM3, MCM3AP, MCM3AP-AS1, MCM4, MCM5, MCM6, MCM7, MCM8, MCM8-AS1, MCM9, MCMBP, MCMDC2, MCOLN1, MCOLN2, MCOLN3, MCPH1, MCPH1-DT, MCRIP1, MCRIP2, MCRIP2P2, MCRS1, MCTP1, MCTP2, MCTS1,
MCTS2, MCU, MCUB, MCUR1, MDC1, MDFI, MDFIC, MDGA1, MDH1, MDH1B, MDH2, MDK, MDM2, MDM4, MDN1, MDP1, MDS2, ME1, ME2, ME3, MEA1, MEAF6, MEAK7, MECOM, MECP2,
MECR, MED1, MED10, MED11, MED12, MED12L, MED13, MED13L, MED14, MED15, MED15P3, MED16, MED17, MED18, MED19, MED20, MED21, MED22, MED23, MED24, MED25, MED26, MED27, MED28, MED28-DT,
MED28P6, MED29, MED30, MED31, MED4, MED6, MED7, MED8, MED9, MEF2A, MEF2C, MEF2C-AS1, MEF2C-AS2, MEF2D, MEFV, MEG3, MEGF10, MEGF11, MEGF6, MEGF8, MEGF9, MEI1, MEIG1, MEIOB, MEIOC,
MEIS1, MEIS1-AS2, MEIS2, MEIS3, MELK, MELTF, MELTF-AS1, MEMO1, MEMO1P4, MEN1, MEOX1, MEPCE, MERTK, MESD, MESP1, MEST, MESTIT1, MET, METAP1, METAP1D, METAP2, Metazoa_SRP, METRN, METRNL, METTL1,
METTL13, METTL14, METTL14-DT, METTL15, METTL16, METTL17, METTL18, METTL21A, METTL21AP1, METTL21EP, METTL22, METTL23, METTL24, METTL25, METTL25B, METTL26, METTL27, METTL2A, METTL2B, METTL3, METTL4, METTL5, METTL6, METTL8, METTL9,
MEX3A, MEX3B, MEX3C, MEX3D, MFAP1, MFAP2, MFAP3, MFAP4, MFAP5, MFF, MFF-DT, MFGE8, MFHAS1, MFN1, MFN2, MFNG, MFRP, MFSD1, MFSD11, MFSD12, MFSD2A, MFSD6, MFSD6L, MFSD8, MGA,
MGAM, MGAT1, MGAT2, MGAT3, MGAT3-AS1, MGAT4A, MGAT4B, MGAT5, MGAT5B, MGC12916, MGC16275, MGLL, MGME1, MGMT, MGP, MGRN1, MGST1, MGST2, MGST3, MHENCR, MIA, MIA2, MIA2-AS1, MIA3, MIAT,
MIATNB, MIB1, MIB2, MICA, MICAL1, MICAL2, MICAL3, MICALL1, MICALL2, MICB, MICF, MICOS10, MICOS10-DT, MICOS13, MICU1, MICU2, MICU3, MID1, MID1IP1, MIDEAS, MIDEAS-AS1, MIDN, MIEF1, MIEF2, MIEN1,
MIER1, MIER2, MIER3, MIF, MIF4GD, MIF4GD-DT, MIGA1, MIGA2, MIIP, MILIP, MIMS1, MIMS2, MINAR1, MINAR2, MINCR, MINDY1, MINDY2, MINDY2-DT, MINDY3, MINDY4, MINK1, MINPP1, MIOS, MIPEP, MIPEPP3,
MIPOL1, MIR1-1HG, MIR100HG, MIR101-1, MIR103A2, MIR107, MIR1200, MIR1202, MIR1205, MIR1206, MIR1207, MIR1208, MIR1224, MIR1225, MIR1228, MIR124-1HG, MIR1244-4, MIR1245B, MIR1246, MIR1249, MIR1250, MIR1258, MIR125B1, MIR1260B, MIR1266,
MIR1282, MIR1284, MIR1286, MIR1288, MIR1289-1, MIR1290, MIR1302-3, MIR130A, MIR130AHG, MIR1322, MIR133A1HG, MIR137HG, MIR138-1, MIR1470, MIR148A, MIR148B, MIR149, MIR150, MIR152, MIR153-1, MIR1538, MIR155HG, MIR1587, MIR17HG, MIR181A2HG,
MIR181B2, MIR190A, MIR190B, MIR191, MIR1915, MIR1915HG, MIR193A, MIR193B, MIR193BHG, MIR194-2HG, MIR196A1, MIR199A2, MIR203A, MIR203B, MIR206, MIR210, MIR210HG, MIR2113HG, MIR2114, MIR2276, MIR2278, MIR22HG, MIR2355, MIR23A, MIR23B,
MIR25, MIR26A2, MIR27A, MIR27B, MIR28, MIR298, MIR301B, MIR3065, MIR30A, MIR30B, MIR30C1, MIR30D, MIR3120, MIR3124, MIR3137, MIR3143, MIR3150BHG, MIR3153, MIR3154, MIR3160-2, MIR3165, MIR3167, MIR3170, MIR3173, MIR3178,
MIR3180-4, MIR3180-5, MIR3181, MIR3188, MIR3189, MIR3190, MIR3193, MIR3195, MIR3196, MIR3199-2, MIR31HG, MIR320A, MIR324, MIR325HG, MIR331, MIR335, MIR338, MIR33B, MIR346, MIR34AHG, MIR361, MIR3613, MIR3616, MIR3621, MIR3651,
MIR3659, MIR3659HG, MIR365A, MIR365BHG, MIR3661, MIR3663, MIR3665, MIR3667HG, MIR3671, MIR3678, MIR3680-2, MIR3681, MIR3681HG, MIR3684, MIR3686, MIR3692, MIR375, MIR378A, MIR378B, MIR378D1, MIR378D2HG, MIR3912, MIR3913-1, MIR3913-2, MIR3914-1,
MIR3925, MIR3928, MIR3929, MIR3936, MIR3936HG, MIR3939, MIR3941, MIR3943, MIR3973, MIR425, MIR4252, MIR4258, MIR4259, MIR4262, MIR4266, MIR4268, MIR4280, MIR4289, MIR4291, MIR4293, MIR4294, MIR4298, MIR4299, MIR4309, MIR431,
MIR4312, MIR4314, MIR4320, MIR4322, MIR433, MIR4421, MIR4425, MIR4432HG, MIR4434, MIR4435-1, MIR4435-2, MIR4435-2HG, MIR4437, MIR4440, MIR4448, MIR4449, MIR4450, MIR4453HG, MIR4456, MIR4458HG, MIR4466, MIR4470, MIR4475, MIR4478, MIR4479
